Organism: Homo sapiens
Source: Enrichr library HuBMAP ASCTplusB augmented 2022
Set type: marker genes of a cell type
Resource: https://hubmapconsortium.github.io/ccf-asct-reporter/

Genes (101):
- A2M (alpha-2-macroglobulin)
- ACSM5 (acyl-CoA synthetase medium chain family member 5)
- ADGRE4P (adhesion G protein-coupled receptor E4, pseudogene)
- AIF1 (allograft inflammatory factor 1)
- BTK (Bruton tyrosine kinase)
- C1QA (complement C1q A chain)
- C1QB (complement C1q B chain)
- C1QC (complement C1q C chain)
- C2 (complement C2)
- C3AR1 (complement C3a receptor 1)
- CD163 (CD163 molecule)
- CD209 (CD209 molecule)
- CD300A (CD300a molecule)
- CD300LF (CD300 molecule like family member f)
- CD33 (CD33 molecule)
- CD53 (CD53 molecule)
- CD84 (CD84 molecule)
- CD93 (CD93 molecule)
- CLEC5A (C-type lectin domain containing 5A)
- CLEC7A (C-type lectin domain containing 7A)
- COLEC12 (collectin subfamily member 12)
- CR1 (complement C3b/C4b receptor 1 (Knops blood group))
- CSF1R (colony stimulating factor 1 receptor)
- CSF2RA (colony stimulating factor 2 receptor subunit alpha)
- CSF2RB (colony stimulating factor 2 receptor subunit beta)
- CSF3R (colony stimulating factor 3 receptor)
- DOCK8 (dedicator of cytokinesis 8)
- DPEP2 (dipeptidase 2)
- FCGR1A (Fc gamma receptor Ia)
- FCGR2B (Fc gamma receptor IIb)
- FCGR2C (Fc gamma receptor IIc (gene/pseudogene))
- FCGR3A (Fc gamma receptor IIIa)
- FCN1 (ficolin 1)
- FGD2 (FYVE, RhoGEF and PH domain containing 2)
- FGL2 (fibrinogen like 2)
- FGR (FGR proto-oncogene, Src family tyrosine kinase)
- FOLR2 (folate receptor beta)
- FPR2 (formyl peptide receptor 2)
- FPR3 (formyl peptide receptor 3)
- GIMAP1 (GTPase, IMAP family member 1)
- HAVCR2 (hepatitis A virus cellular receptor 2)
- HCK (HCK proto-oncogene, Src family tyrosine kinase)
- HK3 (hexokinase 3)
- HLA-DQB2 (major histocompatibility complex, class II, DQ beta 2)
- HSPA7 (heat shock protein family A (Hsp70) member 7 (pseudogene))
- IGSF6 (immunoglobulin superfamily member 6)
- IKZF1 (IKAROS family zinc finger 1)
- ITGAL (integrin subunit alpha L)
- ITGAX (integrin subunit alpha X)
- KLHL6 (kelch like family member 6)
- LAIR1 (leukocyte associated immunoglobulin like receptor 1)
- LCP2 (lymphocyte cytosolic protein 2)
- LILRA1 (leukocyte immunoglobulin like receptor A1)
- LILRB1 (leukocyte immunoglobulin like receptor B1)
- LILRB2 (leukocyte immunoglobulin like receptor B2)
- LILRB4 (leukocyte immunoglobulin like receptor B4)
- LRRC25 (leucine rich repeat containing 25)
- LY86 (lymphocyte antigen 86)
- MPEG1 (macrophage expressed 1)
- MS4A14 (membrane spanning 4-domains A14)
- MS4A2 (membrane spanning 4-domains A2)
- MS4A4A (membrane spanning 4-domains A4A)
- MS4A6A (membrane spanning 4-domains A6A)
- MS4A7 (membrane spanning 4-domains A7)
- MSR1 (macrophage scavenger receptor 1)
- MYO1F (myosin IF)
- NAPSB (napsin B aspartic peptidase (pseudogene))
- NCF1 (neutrophil cytosolic factor 1)
- NCF4 (neutrophil cytosolic factor 4)
- NCKAP1L (NCK associated protein 1 like)
- NFAM1 (NFAT activating protein with ITAM motif 1)
- P2RX7 (purinergic receptor P2X 7)
- PARVG (parvin gamma)
- PECAM1 (platelet and endothelial cell adhesion molecule 1)
- PLEK (pleckstrin)
- PLVAP (plasmalemma vesicle associated protein)
- PLXDC1 (plexin domain containing 1)
- PRAM1 (PML-RARA regulated adaptor molecule 1)
- PREX2 (phosphatidylinositol-3,4,5-trisphosphate dependent Rac exchange factor 2)
- RENBP (renin binding protein)
- RUBCNL (rubicon like autophagy enhancer)
- SDS (serine dehydratase)
- SHE (Src homology 2 domain containing E)
- SIGLEC10 (sialic acid binding Ig like lectin 10)
- SIGLEC9 (sialic acid binding Ig like lectin 9)
- SLAMF8 (SLAM family member 8)
- SLC11A1 (solute carrier family 11 member 1)
- SLCO2B1 (solute carrier organic anion transporter family member 2B1)
- SPI1 (Spi-1 proto-oncogene)
- SPN (sialophorin)
- STAB1 (stabilin 1)
- TASL (TLR adaptor interacting with endolysosomal SLC15A4)
- TFEC (transcription factor EC)
- TIE1 (tyrosine kinase with immunoglobulin like and EGF like domains 1)
- TMEM273 (transmembrane protein 273)
- TREM2 (triggering receptor expressed on myeloid cells 2)
- TYROBP (transmembrane immune signaling adaptor TYROBP)
- VSIG4 (V-set and immunoglobulin domain containing 4)
- VWF (von Willebrand factor)
- WDFY4 (WDFY family member 4)
- ZNF366 (zinc finger protein 366)

Set: Dendritic cell - Pancreas
